coated pit
Homo sapiens, Harmonizome dataset COMPARTMENTS Text-mining Protein Localization Evidence Scores

A part of the endomembrane system in the form of an invagination of a membrane upon which a clathrin coat forms, and that can be converted by vesicle budding into a clathrin-coated vesicle. Coated pits form on the plasma membrane, where they are involved in receptor-mediated selective transport of many proteins and other macromolecules across the cell membrane, in the trans-Golgi network, and on some endosomes. (Gene Ontology, GO_0005905)

Set type: cellular component
Association: protein-cellular component associations from automated text-mining of biomedical literature
Measurement: association by text-mining

Genes (193):
TF, EPS15, LRP2, TFRC, HAS1, AKAP13, AP2M1, LDLR, FTL, FTH1, AP1M2, ARRB2, SNAP91, ARRB1, DNAJC6, EPN1, MYO1G, AP2B1, DAB2, KRT38, DNM1, AMPH, SNX9, ADRB2, EGFR,
CAV1, GAK, SH3GL2, ALB, HIP1R, EPS15L1, SYNJ1, GRK2, INSR, GRB2, PICALM, DNM2, AAK1, HIP1, INS, MRC1, SRC, EEA1, HLA-A, ASGR2, CBL, ASGR1, MYO6, KRT36, CLINT1,
BIN1, CD4, SGIP1, HSPA8, M6PR, LDLRAP1, ACP3, PACSIN3, UGT2B17, LAMP1, STON2, CEMIP, SUPT20H, KRT37, APOE, FCHO1, MGAT4C, ITSN2, RNF216, PLEK, ATP6AP1, PRNP, CDHR5, REP15, TFAP2A,
NECAP1, RGS19, ARHGAP45, DSEL, TGOLN2, SNX21, OCRL, ERBB2, RALBP1, A2M, CCRL2, GHR, STAB2, NAV2, AP2S1, ANXA6, REPS1, FOLH1, ARF6, DPP4, CAVIN3, SYK, AP2A2, FCRLB, EPN3,
DHX9, PGRMC1, GIPC1, FIG4, ARR3, ACP2, LCK, CCL17, FCHO2, HYAL1, SORL1, MEGF10, TCN2, CTSD, FN1, LYN, FCGRT, SH3BP4, VLDLR, IGF2R, BRD8, ITSN1, PDGFD, NTS, SLC9A3,
CD80, ERVW-1, SPAM1, ADCY2, GNRHR2, TRHR, DNAH8, RFX1, GLB1, GSTA3, GSTA4, GSTA2, C1GALT1, SNX15, GSTA1, NETO1, CD79A, RALA, IL2, SNX18, HLA-B, ABCB11, HLA-C, ERBB4, SHBG,
LPL, DNMBP, APBB2, DHX36, FOLR2, THBD, OR3A1, DENND1A, RAB5A, ANKRD23, ERBB3, NTSR1, CTTN, PODN, BCR, LY75, SST, SLC9B2, NUMB, APOB, B2M, GGA1, WNK1, CCR5, CERS2,
CD300A, ATP6V1H, NETO2, SCGB2A1, COPE, TLL1, CHRM2, FLOT1, CXCR2, FOLR1, KCNJ1, THY1, EHD1, PDGFB, SYNJ2, OPRM1, NBPF10, TXNDC17
